Organism: Caenorhabditis elegans
Source: WormEnrichr library Phenotypes WormBase 2018
Set type: genes associated with a phenotype

Genes (10):
unc-30, unc-25, unc-49, unc-68, twk-18, unc-47, snt-1, unc-46, gas-2, unc-43

Gene list: shrinker WBPhenotype:0000563
